single-stranded 3'-5' DNA helicase activity (GO:1990518)
Homo sapiens, miEAA, GO Annotations indirect mature

microRNAs (14):
hsa-let-7a-5p, hsa-let-7b-5p, hsa-let-7c-5p, hsa-miR-1-3p, hsa-miR-1180-3p, hsa-miR-149-5p, hsa-miR-192-5p, hsa-miR-193b-3p, hsa-miR-215-5p, hsa-miR-25-3p, hsa-miR-34a-5p, hsa-miR-505-3p, hsa-miR-92a-3p, hsa-miR-93-3p
